extracellular negative regulation of signal transduction
Homo sapiens, Harmonizome dataset GO Biological Process Annotations

Any negative regulation of signal transduction that takes place in extracellular region. (Gene Ontology, GO_1900116)

Link: http://amigo.geneontology.org/amigo/term/GO:1900116
Set type: biological process
Association: gene-biological process associations from curated gene annotations
Measurement: association by literature curation

Genes (13):
ADH7, AGTR2, CD46, CER1, DAND5, DKK1, ESR2, FBN1, FBN2, GREM2, IL18BP, LRPAP1, LTBP1
